# INTESTINAL DISEASE

Organism: Homo sapiens
Source: Enrichr library Jensen DISEASES Experimental 2025
Set type: genes associated with a disease
Resource: http://diseases.jensenlab.org/

Genes (1701):
PDGFB MAMSTR HDAC7 MEX3B PRDM1 ATG5 TNFRSF6B SLC39A11 CCR5 PDE4A SLC10A4 TTYH3 RAVER1 DYRK3 BICD2 TERT KCNK4 ZNF362 MOB3B PPP1R14B PRRT1 HLA-C NPBWR2 PTRHD1 EGLN2
TMEM151A TNXB UBE2J2 GABARAPL2 C1orf141 EFCAB9 CAMSAP2 SAMD8 SLC6A19 UQCC2 LILRB3 TNFSF12 MZF1 TCTN3 OSGIN2 COXFA4L2 ALG11 POFUT1 PRKG1 BRWD1 PAPOLG B4GAT1 DNAJC1 POLR1C JAK2
RFXAP TMPRSS12 RPS6KA2 ADAD1 SREK1IP1 SACK1C CD244 RPL26L1 IL5 CTIF CAPN11 TEF LRRK1 TNP2 PVALEF BRSK2 FADS3 ATP2A2 LRRC3C OIP5 SRP19 ZNF771 P2RX1 SBSPON MTMR3
ENDOU REG4 UBE2M LPIN3 PHGR1 NUGGC ALDH18A1 STAT1 SLC6A3 ICOSLG NPW ENOX1 EEF1AKMT2 SLC35D1 PARP10 BMP5 NCAPD2 PLB1 LTBR ADCY3 PLGRKT STIMATE FCAR UQCRB MOG
RTN4RL2 SMYD2 MYMX IL3 SEMA6D ZNF568 LAMC1 PPBP TMED10 CHST6 THEM5 IDE RNF186 RYK CRK TCHHL1 DBP AP1M1 C19orf33 CLK2 EXOSC4 NCKIPSD NEMP2 PUSL1 SLC22A4
LPP LRRC32 FGF23 AMZ1 ZNF446 DUSP16 ASAH2B STK11 IRF5 ATF1 STK10 NCR3LG1 RASIP1 TMCO4 SLC16A8 DUSP22 FKBP2 ERAP1 SURF4 SS18L2 SLC2A4RG SMC1B B3GALT6 CHSY1 FAAP24
VAMP3 WWP2 ZNF366 DNAH1 NFATC1 STAT6 CSTF2T NAB1 FNDC4 PPM1G MOB2 ELN KEAP1 KDELR2 SYT11 P2RY13 TSBP1 CCDC88B LY9 SNX24 GPBAR1 NANOS2 SLC6A7 FAM227A ZNF512
ABR TNRC18 CCND3 TMEM191C ERGIC1 DOP1A SMCHD1 BRICD5 GLYAT PRG3 SERF2 PPIL1 C1orf53 GMEB2 CUL2 FLAD1 OPLAH CREBL2 DRAP1 SLC6A18 EIF3H MLC1 PHTF1 BRS3 ACTR1A
COLQ KSR1 GPR35 LILRB2 CABLES2 PLSCR3 HLA-DRB1 TAF8 RIT1 WNT4 NKD1 NAB2 TUFM SLC35B2 BTNL2 SLC29A1 ITGA4 CLN3 ATP6V1F AGPAT1 CPTP PTPN2 NPAS4 MRPL51 MPV17
IRGM MMP24 EPHB4 HOXA1 NKX2-3 NFKBIA SPEM2 INSL6 UBAC2 GET4 DVL1 HLX SMNDC1 PSMG1 USP36 ALAS1 PSMD1 FDX2 AMBRA1 ERAP2 PGAP3 ATXN2L NOL4L GPR18 APRT
HMCN2 SLC7A10 NOTCH4 TFPT RPL18 STAT5B ACSL6 MYO1A SMAD4 ZNF324 PNMA8C ZNF768 PRKCD TMEM59L TRIB1 SYMPK RBPJ YEATS4 DMWD ZZEF1 RTP5 C4A FBXL18 TNFSF8 IRF6
PPP1R14A SH2D4B RAPGEF3 RGMB ZDHHC4 SHARPIN UCN2 KRTCAP2 DUSP28 CXCL3 KCNIP4 PLCG2 WHR1 WDR88 KIR3DL2 RNPEPL1 UTP23 ENTPD1 TRIM28 BAIAP2L2 PLEKHG6 HLA-F PSMD3 EFEMP1 HOXA6
ZNF300 RTP3 APOA1 CEP76 TOB2 PRR7 SSR1 SLC22A5 NOM1 TSPAN14 CD9 HLA-DPB1 SNRPA HNF4A OBP2B MED12L NXN EIF2B4 HMGXB4 BTG4 IL7R BMP7 SERINC3 SYT14 ABLIM2
CCL8 SCYGR8 PEX14 CNIH2 CA11 PIBF1 PTPN14 DRC5 INTS11 ZDHHC7 RABEP2 UTP25 NCR3 BOK F12 ZBTB4 ESCO2 NELFE ABI2 PTDSS1 ZNF513 RXFP4 NOB1 ASIC2 CHP1
TTPAL PRXL2B PTCD2 ITGAL RBKS FOXP1 TNFRSF14 HIC1 CARD9 ATP6V0E1 OR9G4 LRP3 APC TTLL8 THEMIS PPP5C CRLF1 SLC29A2 DHX35 SLC11A1 PAM PRRC2A INSL4 VIPR1 TET2
CCL7 GPR65 RFT1 QTGAL TAGAP SLC39A12 FAM20B RGS12 KXD1 SLC9A4 RTEL1 FHL3 UBTD2 SLAIN2 EPHX4 SLC26A9 BTBD16 FNBP1L PHYKPL HHIP ORMDL3 SKAP1 CDH22 LMAN2 OR5M1
SCN7A SFMBT1 KCNN3 TAS1R3 IMPG2 MAPRE1 SH2B3 BAG6 FCGR2A CTAGE1 TERF1 GART BANK1 COMMD9 CTSE GNPDA1 CYP21A2 C17orf67 CALCA RAD52 ITGAV MACROD2 INAVA ZNF408 DACT1
IL12B HOXA10 LMTK1 IL10RB POLD3 SLC68A1 PXYLP1 AARS2 SH2B1 MFAP1 TNS1 MCM5 ZFP90 SP140 IQCH HCRT FADS1 IL23R CDKN2A AQP12A MMP24OS SLC39A8 CD5 SHLD3 KLC2
RNF5 SOCS1 DDX6 IFNK FKBPL ABCC8 TRIM46 CDX1 RNF123 CDH13 PLA2G4A TMEM132A NOG CNTN1 CMIP COPZ2 RUFY4 GBF1 BTBD8 HYPK ACTL6B IRF2BP1 DPH1 TRPS1 STRN4
LIMK1 SERINC5 RNF166 IVD FOSL1 TLR9 CUL1 INAFM2 NOD2 CFTR LINGO4 DGKD GPR158 MANBA TNFRSF4 ACO2 GRB7 KPNA7 CRTC3 UNC5C LNPEP YDJC MMEL1 GLI3 THBS1
DNAJC28 ZFP57 AAGAB GNA12 AURKAIP1 SNX32 IL17REL TGFBR2 CCR7 RTTN TANC1 FCHSD2 PLA2R1 SLC43A3 PBXIP1 LRRC2 REV3L SPINT2 CCN3 NTHL1 CHP2 MUC1 THAP4 WNT2 SMURF1
MTCH1 UBE3D PLA2G2A C1orf74 THEM4 TEPSIN RAPGEF6 MTLN LYZL4 ZNF747 CAMK2A FOS CSNK2B DCST2 CENPP SLC35F3 DUSP5 TSEN34 ENSA GTF3C2 REL ELAC1 MIA GTF2I CTSW
RPS21 LTB SIPA1L3 GPSM1 PDGFC NCF4 SLC60A1 TNF CASKIN1 CKAP5 KNSTRN CCDC85B MUC3A DUSP8 CTU2 R3HDML PDCD1 RAD51B ZNF764 CCDC82 GCA ELFN1 ANKRD28 POLR2E ANKRD65
OR5AR1 TIMM22 D2HGDH IKZF3 PRM2 FUT1 STAT4 BRMS1 OVOL1 ANKRD55 LTF MCCD1 CASTOR1 EMILIN3 CARD11 TMEM259 ITGB8 PLCB2 MAPKAP1 IRF1 OVCA2 RAB3IL1 GAL3ST2 NSUN6 CCL20
TMEM102 COL7A1 TCERG1L SCNN1A DDX39B YIF1B SNTB1 SMARCE1 MTERF3 SPATC1 LIME1 SULT1A2 CRISPLD2 HMOX1 CAMK2G NCS1 VTI1A HSPA6 RPL3 CTDSP1 ATP9B ICAM3 PIRT MROH7 ANO1
MAF1 ZGPAT TFR2 RBBP8NL SCN9A EMSY JPH2 SYT8 GPR87 COX15 TPPP METRNL LTBP1 CFDP1 CPSF6 HGH1 IL15RA RIIAD1 CALCB DIP2B JAZF1 DGKE CXCR1 RSBN1 CCDC116
RAG1 STK25 RPS9 PANK4 AUH VAMP1 SPATC1L FGF21 SLC26A6 PLA2G2E TRAPPC10 TTC33 DSE PITPNA POU2AF1 NPHP1 ZDHHC6 HOXA3 ELL3 LAMA5 GOT1 CELA3A SNX17 CCL11 CENPO
IFNGR2 PHC2 SMIM3 DNMT3B EP300 GLS CACNB2 C6orf47 PSMA6 HORMAD2 MAFF TRAPPC3L NCR1 TRIM56 SAG ELL SDF2L1 DMPK GALNS COL15A1 BAHD1 IL12RB2 FEZ2 NLGN2 BORCS5
HORMAD1 IL1R1 ATAD3C CBY1 SURF6 TRIM23 DNAL4 BRAP ZBTB7B FKBP8 OR9G1 LEMD2 LIPA S100A10 ALG12 INSC TNFRSF9 ARFGEF2 TIMM10 FIBP WDR76 IL33R RIPK2 LRRN4 ARHGAP1
RIBC2 DNMT3A PLCB3 IFT172 ATP6V0A1 LYPLAL1 NLRP7 SYNGR1 FRMPD2 TOR3A NUSAP1 PDIA3 FBXL13 CXCR2 USP10 ATP6V1G3 LYZ PIK3C2A UFSP1 DIAPH2 CASZ1 TMEM258 PVALB ABI1 NPIPB7
ROBO1 MAPKAPK2 ZBTB38 SCYGR6 GRINA SNN KRT222 ZNF48 FMN1 ERRFI1 SUFU TAB2 SULT1A1 C1QTNF7 SPEF2 GMPPB ARHGAP11A CLEC18A CTSK ADRM1 PREX1 ALDH1A3 ASH1L PMVK TWF2
HIF3A RCL1 IRF4 PSMG4 PSMG2 IPMK SLC43A1 TNFRSF1A SIX5 N4BP3 POMC TAPBPL IQGAP1 POLR3H LRPAP1 ARHGAP26 CHD1 MRPL23 PUS10 RNF146 CENPK CFB CDK18 ANKRD26 ACTR5
ARHGAP15 C11orf68 SPACA4 P2RY2 CWC27 HINT1 NEK3 THBS3 HSP90AB1 CCR2 TTC34 SPZ1 UQCC1 HOXA2 CAMTA1 TRAF6 TMEM89 SUN1 FOXO1 APOC3 CD40LG RAB5C LMBR1 CALD1 MUC17
GDF6 MLST8 CHMP2A GPR183 FBXW11 NFKBIE ERC1 BOLL OSBPL2 FNDC3A PIM3 MAX CAPSL FADS2 MRPL33 JOSD1 TSC2 UBA52 ZNF365 FNDC1 ITGB6 TMEM170A TRMT112 EQTN STARD13
STAT5A RUSC1 HOXA11 DHCR24 CSF2 FGF11 YIF1A ZBTB12 SELP PWP2 GOPC LEMD1 DNMT3L ID4 KAT6B CACNA1S RPS6KB1 RAB7B CISD1 ZBTB46 CIT C8orf89 TNFSF15 ARMC9 SLC9A3
SETBP1 TNFSF11 TM9SF2 EVX1 PRKCQ SEPHS2 DCBLD1 A3GALT2 TRAFD1 C1QTNF12 KLF2 RMI2 RASGRP1 COQ8B C2 BAIAP2 ZNF345 B3GNT2 MXD3 ETFA HTRA1 APOBR HLA-DMB WDR70 IFT81
FNTB GNB2 MTX1 ST7 SNAPC4 RIMBP3C RNFT1 DMRTA1 SEC16A GALC FDPS NBN NXPE3 EAF1 UBLCP1 IRF8 EFEMP2 HAVCR1 PRDM6 ADAM15 FARP2 DOK7 TRAF7 APOA5 HOXA5
SPEM3 SLC19A3 RBX1 TNNI2 CREM NEU4 ABL2 MRPL20 CDYL2 PIEZO1 SH3BP5 AKAP11 CCDC187 BDNF ZAN KIF21B AFAP1 ATP2A1 NPIPB9 CCDC8 ADPRM CC2D2B BCAT2 CCL13 TMEM231
GMCL2 CRLS1 IL18RAP PCBP3 NUMBL CCL1 TRPC6 ARHGEF28 SIK3 SEM1 NCF1 RNASET2 DTHD1 DNLZ SPHK2 CALM3 MYPOP RPA4 KCTD11 POLR2A SORBS1 SH3PXD2A APOM TBC1D1 TMEM184B
KCNJ11 ARFRP1 PER3 MRPL4 CTH PFN3 NHP2 P2RX3 GIGYF1 CALHM6 UST IFNAR1 P2RY12 OSMR ZMIZ1 EIF3CL CAVIN1 MICB CATSPERG PSMB8 C6orf89 CD226 PITX1 GOLGA8N TCAP
PPM1M HNRNPAB BOC LYRM7 GHDC MRM3 GPANK1 NEK5 CAGE1 RAB4B PKD1 CEP89 PNKD AIRE ADAM30 NEU1 GDNF KIR3DL1 NDUFA3 CKS1B PBK CEBPA CHRNB1 MLLT10 HES5
RAB26 BAD NEDD4L BACH2 LTA DGKH CYP27C1 HLA-DPA1 PLCH2 DPCD METTL6 RSPH6A HLA-G ENTR1 ACAP3 GTF2IRD2 DPF1 RSPH3 CAPN10 EZH2 TMEM256 PRXL2A NAA25 ARMS2 NDST2
CHRDL2 SIRAL2 SLC12A5 ITPKC BRD2 SLC35G6 EPO CALHM4 NDFIP1 DBN1 ICAM1 PPIF KCP PPIL2 RHPN2 IP6K2 CH25H PLEC PARK7 FAM185A SCARA5 ISYNA1 RUNX3 PMPCA PHF5A
ATG16L1 PARS2 GSDMC CT83 NOTCH2 ASXL1 FBXO46 C4B DOCK8 IL1R2 SENP7 RORC SNX20 PRDX5 RAB20 CEP131 ARHGEF2 GIPC2 MALL FBXL15 ELMO1 CSF2RB PFKFB3 SLCO6A1 ZPBP
GRID2IP PLCL1 AHR CD2BP2 SLC26A3 BTD ATP7B CDC42SE2 FAM170B INPP5E RLN1 MAP3K8 BTRC CTSD TMEM151B BMP2 PLEKHH2 PPT2 PDGFRB PTPN1 HOXA9 FGD2 TM9SF4 EPS15L1 FEN1
SPEM1 PXDC1 CCNL2 AGER DAGLB TXNDC11 HSD11B1 MUS81 HOXA7 PRKD2 SHC1 ING5 CERKL LENEP HLA-DQB2 MTAP RMND5B NLRP2 SEC22C TMC4 CCRL2 CD40 HLA-DRA TNPO3 DAP
PLEKHA1 INPP5K TYK2 DACT3 CCDC9B NSD1 PKIG SNX13 WBP4 EHMT2 POU3F1 ZNF829 LPAR1 KCNH4 IFIH1 TMEM233 LSS PEX3 VWA8 LPXN HAO1 PEX13 TNNT3 CXCL5 HLA-DOA
GAPVD1 ESRRA CFAP44 LTA4H NXPH4 ITPR3 ADCY7 IRF2BP2 C7orf33 LY75 AGPAT3 FUT2 PPWD1 VSTM4 COL23A1 TUBD1 KCNK6 SF3A3 CUEDC2 ARAP2 DAGLA ARHGEF6 TEX48 PACRGL BSN
DXO IP6K3 NRG4 NEMP1 MAGI1 SMG6 APEH CYLD NPIPB13 FAM171B FUCA2 FLNC SLC12A7 MMP9 KIAA0930 HOXA4 FOXA3 ACHE TNFSF18 ARHGAP45 NUPR1 TMEM17 RAP1A HLA-DQA1 ICAM5
TRIM25 ZFP91 ZGLP1 SCAMP3 MXRA8 STMN3 CCHCR1 YPEL1 TENT4B CUTC UGT3A1 HLA-DMA PTPRC SSRP1 TMBIM1 WDR82 CDKAL1 DCLRE1B GON4L SACK1E BLM SGF29 AP5B1 DISP2 AMIGO3
PPP1R16B GRK6 CNN2 BIN1 SKAP2 SLC19A2 ANKRD63 MBOAT7 HHEX PCBD2 NTN5 ATP6V1G2 CCDC122 NFKB2 UPK3A IL10 SPRY4 SNX2 LTBP4 EXD1 IL20 FERMT1 POU5F1 RIN1 CNTF
PTPN22 HCK CRELD2 SUN2 HACL1 IL2RA STN1 FKBP5 REXO2 DCTN4 CATSPER3 CD248 PSD FOXR1 VMP1 LACC1 RAD50 ZNF688 SLC2A13 UBE2D1 TMEM95 TMEM109 DR1 LRP1 ABCB5
ATXN2 GPATCH1 STAT3 SEPTIN1 SLC60A2 SLC44A4 SERINC4 SLC29A4 CTSS IL19 NXPE2 DOK6 APOA4 GSDMB LCOR CSDC2 NDUFAF8 RNF169 JARID2 MST1 BRDT MRPS27 IL26 NRBP1 PHACTR2
AAMP MAML2 ROS1 ACOXL CCR6 KRTCAP3 TSGA10IP EGR2 TMEM278 INPP5D TOM1 MYT1 DNAJC27 SCNN1D TAP2 OSM TRIP6 NOTCH1 CDKN2B MMS22L STARD3 KIR2DL1 SPRED2 CEP97 TIMD4
LIPT2 RPS6KA4 DNAJC4 CRIM1 GCKR TMEM174 KCND3 COX19 HIPK1 DDX20 BCL9L SACK1D TULP1 EDN3 CATIP GNG8 RNF17 ATG13 SLC27A5 NFE2L1 A1CF UTP14C ARPC2 ZNF831 AGBL3
SLC12A9 THADA TRAF3IP2 KIF26B GPR176 CYC1 ADO CHST5 BCL2L15 LENG1 ICAM4 EGFL8 TEC HTATSF1 SMAD3 SLCO2A1 AQP12B PF4 ERBB2 ABCA7 ZBTB40 TCF4 PCMTD2 MAGI3 SP110
ME2 FYN PLAGL2 CALHM5 CCNY ADAP1 PGP PLA2G6 PFKFB4 ZFHX3 POLL POU5F1B GTF2IRD1 ABRAXAS2 SETSIP PTPRK KIF11 FOSL2 SMAD9 ATAD3B C2CD4D ANGPTL5 NUCB2 ITLN1 CDC37
SLC25A28 CATSPER2 NXPE1 CNOT3 DAW1 PRKAB1 ANKRD33B TAB1 LY6G5B OR5AP2 RICTOR BMP4 EFCAB8 ADCYAP1R1 BABAM2 DCTPP1 SLC34A1 ATP12A GRIN3B LILRB5 ZPBP2 HLA-DQA2 RAPH1 UTS2 F2
IFT27 FTCD SURF1 OR5B21 PPIC SCG5 ITLN2 MOV10L1 ZHX3 DENND1B PSORS1C2 PAK6 RAB1B UBE2L3 PRM1 PBX2 NEUROD6 SURF2 GPR25 C5orf47 SYT10 PKLR LSP1 CLPTM1L TMEM270
S100A11 CATSPERZ KLF5 EDEM2 WWOX MRPL9 GREM1 KHDC4 ACTN1 ZBTB45 PSORS1C1 CDK5RAP3 GPX4 UTP11 SHMT2 GTPBP1 MED22 GPR137 PRPF31 COL6A2 SP140L PRKCB GLYCTK MNX1 HLA-DRB5
KIR2DL4 AP4B1 SCYGR7 FAP REX1BD SRRT MIEN1 XRRA1 WDR72 MYRF TGFBR3 CDT1 SNX11 IKZF1 RREB1 CD6 NUDT22 TRAF3IP3 MLN TBC1D10A YWHAE P2RY14 PRELID1 OTUD3 MRPL11
EIF6 ARSI KRTAP5-1 KRT24 ENTPD7 IL21 UPK2 UQCRC1 JRKL ZC3H15 PRG2 SMAD7 CRB1 NFKBIL1 POP7 ZNF516 CDH3 ZCCHC24 ELK4 CD28 COMMD7 MYO1C CEP72 SNAI3 ATG4B
BRD7 BCL2L11 LIF CFL1 ANKRA2 CPEB4 ADAMTS6 ZFP36L1 PSMB9 PIEZO2 SPATS1 FSIP1 NT5C1B LRRK2 BMPR1B HSPG2 F5 TAP1 CC2D2A RAB24 ZNF420 GBGT1 SSBP4 ATF6B C6orf132
CDC42 VWA1 NFKB1 LST1 VEGFB IZUMO1 PM20D1 CCL2 RBM17 PRM3 LAMB1 CCND2 CELA3B EIF3C TTC4 PLAU GALNT12 IL18R1 PYGO2 CXCR5 IP6K1 CKMT1A SDF4 NFKBIZ HCN3
NXPE4 TMEM273 LTV1 TNK1 TMEM220 PTGIR FADD EXOC3 PNMT CDH1 SBNO2 HMGCLL1 DFFA TCF19 LITAF GPSM3 TBC1D10B GOLPH3L RPL7A GPAA1 TTC22 HOXA13 TDRKH SLC38A10 SLC6A14
CYP2W1 ANKMY1 ATP2A3 NPTXR IGSF10 IFNG SMYD3 CYTH1 WDR97 VIL1 TOX2 INPP5B RLN2 MUC12 C1GALT1C1L CLEC16A OAZ3 RAB6B TMEM266 IL2 RGS14 ELF1 COL6A1 TRAPPC13 AIF1
INKA2 TMEM50B ZPR1 SLC48A1 UTP15 PRR5L FCGR3A VCL CELSR3 CBX1 SLC15A3 NCOA5 PROCR FAM53B PNPT1 COL4A2 TOMM22 HARBI1 IL27 VGLL1 C6orf15 HGFAC HLA-B MVD HLA-DOB
RAD21 SHCBP1L SLC22A23 SART1 DCST1 CBLL1 PI16 LILRA6 PACS1 TIGAR KIF1A CD27 NR5A2 GSDMA HECTD4 CCDC181 MTPAP CCDC18 RSPO3 POC1A ELK3 IPPK ANAPC10 RORA ALG5
DLD
